Organism: Mus musculus
Source: Mouse Genome Informatics, Mammalian Phenotype annotations of single-gene genotypes
Further genes annotated only to more specific terms: 1358

Genes whose perturbation gives this phenotype (54):
- Dclre1c (DNA cross-link repair 1C): Dclre1c<tm2Mcow>/Dclre1c<tm2Mcow> PMID:15699179
- Il18rap (interleukin 18 receptor accessory protein): Il18rap<tm1Yeh>/Il18rap<tm1Yeh> PMID:15843532
- Cxcr2 (C-X-C motif chemokine receptor 2): Cxcr2<tm1Mwm>/Cxcr2<tm1Mwm> PMID:15356099
- Pecam1 (platelet/endothelial cell adhesion molecule 1): Pecam1<tm1Mak>/Pecam1<tm1Mak> PMID:14613294
- Jak3 (Janus kinase 3): Jak3<tm1Ljb>/Jak3<tm1Ljb> PMID:15147562; Jak3<tm1Tks>/Jak3<+> PMID:8777722
- Slfn2 (schlafen 2): Slfn2<m1Btlr>/Slfn2<m1Btlr> PMID:20190759
- Morrbid (myeloid RNA regulator of BCL2L11 induced cell death): Morrbid<em1Flv>/Morrbid<em1Flv> PMID:27525555
- Itgal (integrin alpha L): Itgal<tm1Wpfl>/Itgal<tm1Wpfl> PMID:8955185
- Ccr2 (C-C motif chemokine receptor 2): Ccr2<tm1Ifc>/Ccr2<tm1Ifc> PMID:17257744; Ccr2<tm1Mae>/Ccr2<tm1Mae> PMID:18843253
- Bmpr2 (bone morphogenetic protein receptor type 2): Bmpr2<tm1Kmi>/Bmpr2<+> PMID:16027259
- Il13 (interleukin 13): Il13<tm2Anjm>/Il13<tm2Anjm> PMID:18250480
- Tmem268 (transmembrane protein 268): Tmem268<em1Cheyy>/Tmem268<em1Cheyy> PMID:38730209
- Pnp (purine-nucleoside phosphorylase): Pnp<e>/Pnp<e> PMID:9122228; Pnp<f>/Pnp<f> PMID:9122228; Pnp<g>/Pnp<g> PMID:9122228
- Mep1a (meprin 1 alpha): Mep1a<tm1Bond>/Mep1a<tm1Bond> PMID:18971209
- Il21r (interleukin 21 receptor): Il21r<tm1Kopf>/Il21r<tm1Kopf> PMID:17077330
- Inpp5d (inositol polyphosphate-5-phosphatase D): Inpp5d<tm1.1Wgk>/Inpp5d<tm1.1Wgk> PMID:15585856; Inpp5d<tm1Dmt>/Inpp5d<tm1Dmt> PMID:10197978
- Ninj1 (ninjurin 1): Ninj1<tm1Gto>/Ninj1<tm1Gto> PMID:24347169
- Tax1bp1 (Tax1 (human T cell leukemia virus type I) binding protein 1): Tax1bp1<tm1Ktj>/Tax1bp1<tm1Ktj> PMID:18239685
- Chst2 (carbohydrate sulfotransferase 2): Chst2<tm1Tmu>/Chst2<tm1Tmu> PMID:15175329
- Smad3 (SMAD family member 3): Smad3<tm1Cxd>/Smad3<tm1Cxd> PMID:10559937
- Zdhhc9 (zinc finger, DHHC domain containing 9): Zdhhc9<tm1Lex>/Y PMID:26493479
- Stat1 (signal transducer and activator of transcription 1): Stat1<tm1Dlv>/Stat1<tm1Dlv> PMID:8608598
- Rhog (ras homolog family member G): Rhog<tm1Tnr>/Rhog<tm1Tnr> PMID:14701744
- Ppbp (pro-platelet basic protein): Ppbp<tm1(KOMP)Vlcg>/Ppbp<tm1(KOMP)Vlcg> PMID:23550035
- Trpm2 (transient receptor potential cation channel, subfamily M, member 2): Trpm2<tm1Yamo>/Trpm2<tm1Yamo> PMID:18542050
- Itgb2 (integrin beta 2): Itgb2<tm2Bay>/Itgb2<tm2Bay> PMID:9653089
- Lgals3 (lectin, galactose binding, soluble 3): Lgals3<tm1Ftl>/Lgals3<tm1Ftl> PMID:10702423
- Plcb2 (phospholipase C, beta 2): Plcb2<tm1Dwu>/Plcb2<tm1Dwu> PMID:9223297
- Gpr65 (G-protein coupled receptor 65): Gpr65<tm1Witt>/Gpr65<tm1Witt> PMID:15665078
- Ets1 (Ets proto-oncogene 1, transcription factor): Ets1<tm2Jml>/Ets1<tm2Jml> PMID:9806641
- Ccr5 (C-C motif chemokine receptor 5): Ccr5<tm1Sush>/Ccr5<tm1Sush> PMID:12524535
- Rel (Rel proto-oncogene, NFKB subunit): Rel<tm1Brv>/Rel<tm1Brv> PMID:9529314
- Fut7 (fucosyltransferase 7): Fut7<tm1Jbl>/Fut7<tm1Jbl> PMID:8752218
- Csf2 (colony stimulating factor 2 (granulocyte-macrophage)): Csf2<tm1Ard>/Csf2<tm1Ard> PMID:10684813
- Rnf20 (ring finger protein 20): Rnf20<Gt(RRJ249)Byg>/Rnf20<+> PMID:26854224
- Mgat5 (mannoside acetylglucosaminyltransferase 5): Mgat5<tm1Jwd>/Mgat5<tm1Jwd> PMID:15585841
- Gpsm3 (G-protein signalling modulator 3 (AGS3-like, C. elegans)): Gpsm3<Gt(IST12408A1)Tigm>/Gpsm3<Gt(IST12408A1)Tigm> PMID:23280397
- Thbd (thrombomodulin): Thbd<tm2.1Emc>/Thbd<tm2.1Emc> PMID:12208873; Thbd<tm2Emc>/Thbd<tm2Emc> PMID:12208873
- Ube2n (ubiquitin-conjugating enzyme E2N): Ube2n<Gt(OST374154)Lex>/Ube2n<+> PMID:17404240
- Stat6 (signal transducer and activator of transcription 6): Stat6<tm1Gru>/Stat6<tm1Gru> PMID:11839568
- B4galt1 (UDP-Gal:betaGlcNAc beta 1,4- galactosyltransferase, polypeptide 1): B4galt1<tm1Yiw>/B4galt1<tm1Yiw> PMID:12714507
- Spp1 (secreted phosphoprotein 1): Spp1<tm1Blh>/Spp1<tm1Blh> PMID:14597759
- Prf1 (perforin 1 (pore forming protein)): Prf1<tm1Sdz>/Prf1<tm1Sdz> PMID:8164737
- Nfkbiz (nuclear factor of kappa light polypeptide gene enhancer in B cells inhibitor, zeta): Nfkbiz<tm1Aki>/Nfkbiz<tm1Aki> PMID:15241416
- Flot1 (flotillin 1): Flot1<tm1.1Arte>/Flot1<tm1.1Arte> PMID:21059848
- Lsp1 (lymphocyte specific 1): Lsp1<tm1Jejb>/Lsp1<tm1Jejb> PMID:11261799
- Anxa1 (annexin A1): Anxa1<tm1Rjf>/Anxa1<tm1Rjf> PMID:12475898
- Cx3cr1 (C-X3-C motif chemokine receptor 1): Cx3cr1<tm1Litt>/Cx3cr1<tm1Litt> PMID:18843253; Cx3cr1<tm1Litt>/Cx3cr1<tm1Litt> PMID:16809547
- Pirb (paired Ig-like receptor B): Pirb<tm1Ttk>/Pirb<tm1Ttk> PMID:12021780
- Lect2 (leukocyte cell-derived chemotaxin 2): Lect2<tm1Ymg>/Lect2<tm1Ymg> PMID:15210819
- Lilrb4a (leukocyte immunoglobulin-like receptor, subfamily B, member 4A): Lilrb4a<tm1Eol>/Lilrb4a<tm1Eol> PMID:17761953
- Adipoq (adiponectin, C1Q and collagen domain containing): Adipoq<tm1Chan>/Adipoq<tm1Chan> PMID:17549259; Adipoq<tm1Chan>/Adipoq<+> PMID:17549259
- Pik3cg (phosphatidylinositol-4,5-bisphosphate 3-kinase catalytic subunit gamma): Pik3cg<tm1Wym>/Pik3cg<tm1Wym> PMID:10669418
- Rhbdf2 (rhomboid 5 homolog 2): Rhbdf2<tm1Mak>/Rhbdf2<tm1Mak> PMID:25918388

Phenotype: abnormal leukocyte physiology
any functional anomaly of any of the white blood cells (basophils, eosinophils, neutrophils, lymphocytes, or monocytes)
Identifier: MP:0002442
Synonyms: abnormal leucocyte physiology; leucocyte dysfunction; leukocyte dysfunction
Parent terms: is a abnormal immune cell physiology; is a abnormal adaptive immunity; is a abnormal cell-mediated immunity; is a abnormal blood cell physiology
Child terms with annotated genes: abnormal macrophage physiology (440); abnormal granulocyte physiology (247); abnormal leukocyte migration (165); abnormal lymphocyte physiology (975); leukostasis (1)
